ZNF777 (zinc finger protein 777)
Homo sapiens, DoRothEA, low-confidence levels D and E

Confidence scale: A (highest, curated) to E (lowest, predicted from motifs or co-expression)

Confidence E, positive mode of regulation (390):
A4GALT AAMP AAR2 ABT1 ACBD6 ADCK2 ADPRS ALKBH4 ALKBH5 AMBRA1 AP2A1 ARAF ARL8A ASMTL BAG6 BAP1 BBS5 BCKDHA BCL7A BCL7C BET1L BOD1 BRAP BRD1 BRD3OS
BRPF1 C11orf68 C12orf43 C19orf47 C19orf53 C8orf33 C9orf78 CABIN1 CACTIN CARM1 CCAR2 CCDC102A CCDC12 CCDC124 CCDC22 CCDC71 CCDC97 CD81 CDIPT CDK4 CEP89 CHCHD6 CHERP CHMP7 CHST10
CIZ1 CLPTM1 CLSTN1 CLTA CNOT3 CNPY3 COMMD5 COMT CRCP CREBBP CRTC3 CSNK1G2 CTBP1 CTDNEP1 CTDP1 CTNNBL1 CTU2 CUEDC2 CUX1 DCAKD DCP1B DCPS DDX19A DDX28 DDX49
DDX51 DDX54 DENND1A DGCR2 DHPS DHX30 DHX57 DHX8 DNAAF5 DNAJC30 DNAJC8 DNAL4 DNTTIP1 DOHH DPF2 DRG2 DTD1 DUSP12 DYRK4 EEF1D EIF3D EIF3F EIF3G EIF4ENIF1 ERI3
ESS2 ETNK1 FAF1 FAM193A FAM50B FBXL14 FIZ1 FKRP FOXK2 FOXP4 FZR1 GFER GNA11 GOSR1 GPATCH3 GPKOW GPS1 GRWD1 GSK3A GTF2F1 H1-10 HMGA1 HNRNPA0 HNRNPUL1 HSPBP1
INTS15 INTS5 IP6K1 IRF2BP1 JMJD8 KAT5 KAT7 KBTBD4 KCTD5 KHSRP KIAA2013 KLHL26 L3MBTL2 LENG1 LONP1 LRFN3 LRPAP1 LRRC14 LRRC41 LRRC47 LRWD1 LSM2 MACROH2A2 MAD1L1 MAP1S
MAP2K7 MARK4 MEA1 MED15 MED16 MED22 MED26 MED27 MED29 MED9 METTL16 MFN2 MGRN1 MLF2 MLLT1 MRM2 MRPL10 MRPL4 MRPL43 MRPL49 MRPL9 MRPS18A MRPS2 MT-ATP8 MTG2
MUL1 NABP2 NAPA NELFA NELFB NGDN NGRN NINJ1 NOC4L NOSIP NR1H2 NRBP1 NSFL1C NSUN5 NUDC NUDCD3 NUFIP1 NUP98 OGFOD3 ORC5 OTUB1 OTUD5 PAK4 PARS2 PCIF1
PDRG1 PELI3 PELP1 PEX14 PEX16 PLD3 PODXL2 POFUT1 POLDIP3 POLR2C POLRMT POMGNT2 POP7 PPP1R37 PPP2R1A PPP2R5D PRCC PRDM4 PRKCSH PRMT2IP PRPF19 PRPF31 PRPF6 PRRC2A PSMD4
PSMF1 PUF60 PWP1 R3HCC1 RAB11B RAB1B RAB36 RAD23A RAE1 RANBP3 RAVER1 RBM15B RBM42 RCC1L RELA REXO1 RIC8A RNF126 RNF185 RNF187 RNF25 RNF40 RNH1 RNPS1 RPAP1
RPL10 RPTOR RRAGA RTF2 RTL8A SART1 SART3 SCAF1 SCYL1 SDHAF1 SETD1A SF3A1 SF3A2 SF3B2 SF3B4 SGF29 SIX5 SLC25A26 SLC25A38 SLC2A8 SMARCB1 SMPD4 SNAP47 SNAPC2 SORBS3
SP2 SPATA2 SRP68 SSRP1 STUB1 SUPT4H1 SUPT5H SURF6 TAB1 TADA2B TAF6 TBC1D10B TBC1D25 TBCB TBCC TBL2 TBL3 TCOF1 TECPR2 TERF2 THAP11 THAP4 THAP7 TICAM1 TIMM22
TIMM29 TM9SF4 TMEM109 TMEM115 TMEM203 TMEM222 TOE1 TOLLIP TPRA1 TRAPPC12 TRAPPC9 TRIM26 TRIM28 TRIM8 TRIR TRMT112 TRMT5 TSEN34 TSR2 TSSC4 TUSC1 TUSC2 UBAP2L UBE2I UBE2O
UBIAD1 UBOX5 UBTF UBXN6 UCK1 UPF1 UQCC3 USP11 USP19 USP39 USP5 VAC14 VMA12 VPS11 VPS51 VPS72 WDR24 WDR25 WIZ WWP2 XAB2 XRCC1 XRCC6 YIPF3 YJU2
ZBTB45 ZC3H10 ZC3H18 ZCCHC17 ZDHHC1 ZDHHC4 ZFP41 ZNF16 ZNF174 ZNF213 ZNF282 ZNF319 ZNF362 ZNF398 ZNF408 ZNF416 ZNF425 ZNF428 ZNF446 ZNF48 ZNF500 ZNF574 ZNF576 ZNF592 ZNF628
ZNF646 ZNF649 ZNF653 ZNF687 ZNF689 ZNF696 ZNF703 ZNF71 ZNF746 ZNF747 ZNF853 ZNF865 ZNHIT2 ZNHIT3 ZSCAN25
